Organism: Homo sapiens
Source: miEAA, GO Annotations indirect mature

microRNAs (209):
hsa-miR-6809-3p hsa-miR-500a-3p hsa-miR-191-5p hsa-miR-4269 hsa-miR-4761-3p hsa-miR-92b-3p hsa-miR-548x-3p hsa-miR-4698 hsa-miR-4753-3p hsa-miR-548aj-3p hsa-miR-770-5p hsa-miR-193b-3p hsa-miR-450a-1-3p hsa-miR-16-5p hsa-miR-6763-5p hsa-miR-99a-5p hsa-miR-548h-3p hsa-miR-6509-3p hsa-miR-6129 hsa-miR-877-3p hsa-miR-6853-3p hsa-miR-363-3p hsa-miR-6770-5p hsa-miR-629-3p hsa-miR-503-5p
hsa-miR-765 hsa-miR-651-3p hsa-miR-1321 hsa-miR-522-3p hsa-miR-6834-5p hsa-miR-548t-5p hsa-miR-128-3p hsa-miR-25-3p hsa-miR-1294 hsa-miR-100-5p hsa-miR-4709-3p hsa-miR-383-5p hsa-miR-4524a-5p hsa-miR-342-3p hsa-miR-15b-5p hsa-miR-646 hsa-miR-6871-5p hsa-miR-519e-5p hsa-miR-3192-3p hsa-miR-4699-5p hsa-miR-4772-5p hsa-miR-32-5p hsa-miR-4476 hsa-miR-4779 hsa-let-7d-5p
hsa-miR-921 hsa-miR-4789-3p hsa-miR-6823-5p hsa-miR-224-3p hsa-miR-3150a-3p hsa-miR-19a-3p hsa-miR-6875-5p hsa-miR-3122 hsa-miR-767-5p hsa-miR-382-5p hsa-miR-4783-3p hsa-miR-3918 hsa-miR-6721-5p hsa-miR-4796-3p hsa-miR-192-5p hsa-miR-7-2-3p hsa-miR-1236-3p hsa-miR-548bb-3p hsa-miR-3127-5p hsa-miR-548ah-3p hsa-miR-7106-5p hsa-miR-548az-5p hsa-miR-2861 hsa-miR-548ae-3p hsa-miR-181a-5p
hsa-miR-548aq-3p hsa-miR-5582-5p hsa-miR-512-3p hsa-miR-4762-3p hsa-miR-149-3p hsa-miR-4258 hsa-miR-6715b-5p hsa-miR-615-3p hsa-miR-377-3p hsa-miR-4510 hsa-miR-1538 hsa-miR-6847-5p hsa-miR-548d-3p hsa-miR-6753-5p hsa-miR-2277-3p hsa-miR-424-5p hsa-miR-3191-3p hsa-miR-6515-3p hsa-miR-4717-5p hsa-miR-548j-3p hsa-miR-5004-5p hsa-miR-548am-3p hsa-miR-6883-5p hsa-miR-548z hsa-miR-939-3p
hsa-miR-4502 hsa-miR-4739 hsa-miR-7-1-3p hsa-miR-107 hsa-miR-605-3p hsa-miR-6893-5p hsa-miR-4524b-5p hsa-miR-661 hsa-miR-515-5p hsa-miR-1827 hsa-miR-24-3p hsa-miR-4738-3p hsa-miR-939-5p hsa-miR-1343-5p hsa-miR-6089 hsa-miR-6133 hsa-miR-4316 hsa-miR-367-3p hsa-miR-3919 hsa-miR-3655 hsa-miR-1285-5p hsa-miR-1207-5p hsa-miR-6797-5p hsa-miR-6808-5p hsa-miR-18a-5p
hsa-miR-513b-3p hsa-miR-375-3p hsa-miR-152-5p hsa-miR-6785-5p hsa-miR-7977 hsa-miR-6127 hsa-miR-7-5p hsa-miR-3714 hsa-miR-15a-5p hsa-miR-4533 hsa-miR-5586-3p hsa-miR-6784-5p hsa-miR-1249-5p hsa-miR-6768-5p hsa-miR-1206 hsa-miR-4753-5p hsa-miR-3148 hsa-miR-6786-5p hsa-miR-6825-5p hsa-miR-125b-5p hsa-miR-215-5p hsa-miR-8063 hsa-miR-195-5p hsa-miR-3913-5p hsa-miR-103a-3p
hsa-miR-4639-3p hsa-miR-3175 hsa-miR-4694-3p hsa-miR-124-3p hsa-miR-4744 hsa-miR-8485 hsa-miR-940 hsa-miR-374a-5p hsa-miR-4756-5p hsa-miR-942-5p hsa-miR-4512 hsa-miR-6876-5p hsa-miR-7845-5p hsa-miR-183-5p hsa-miR-618 hsa-miR-6513-5p hsa-miR-6838-5p hsa-miR-9500 hsa-miR-6130 hsa-miR-4738-5p hsa-miR-491-5p hsa-miR-92a-2-5p hsa-miR-665 hsa-miR-4728-5p hsa-miR-4692
hsa-miR-6131 hsa-miR-5196-5p hsa-miR-6830-5p hsa-miR-3157-3p hsa-miR-873-5p hsa-miR-132-3p hsa-miR-548ac hsa-miR-18b-3p hsa-miR-19b-3p hsa-miR-548l hsa-let-7a-5p hsa-miR-6840-3p hsa-miR-7106-3p hsa-miR-4745-3p hsa-miR-3162-3p hsa-miR-1252-5p hsa-miR-4763-3p hsa-miR-548n hsa-miR-155-5p hsa-miR-140-3p hsa-miR-497-5p hsa-miR-1911-3p hsa-miR-4436b-5p hsa-miR-7152-3p hsa-miR-6124
hsa-miR-539-5p hsa-miR-335-5p hsa-miR-106b-5p hsa-miR-4514 hsa-miR-186-3p hsa-miR-3126-5p hsa-miR-4747-5p hsa-miR-4493 hsa-miR-92a-3p

microRNA set: RNA polymerase II CTD heptapeptide repeat phosphatase activity (GO:0008420)
